# NXN

Organism: Homo sapiens
Source: miEAA, miRTarBase mature

microRNAs (48):
- hsa-let-7b-5p
- hsa-miR-1-3p
- hsa-miR-124-3p
- hsa-miR-1251-5p
- hsa-miR-1287-3p
- hsa-miR-186-5p
- hsa-miR-296-5p
- hsa-miR-30c-2-3p
- hsa-miR-3120-5p
- hsa-miR-3150b-3p
- hsa-miR-3173-3p
- hsa-miR-3613-3p
- hsa-miR-3664-5p
- hsa-miR-371b-5p
- hsa-miR-373-5p
- hsa-miR-3929
- hsa-miR-4434
- hsa-miR-4476
- hsa-miR-4478
- hsa-miR-4516
- hsa-miR-4522
- hsa-miR-4529-5p
- hsa-miR-4533
- hsa-miR-4707-5p
- hsa-miR-4716-3p
- hsa-miR-4723-5p
- hsa-miR-4743-5p
- hsa-miR-4779
- hsa-miR-4784
- hsa-miR-5684
- hsa-miR-5698
- hsa-miR-5703
- hsa-miR-616-5p
- hsa-miR-6510-3p
- hsa-miR-652-3p
- hsa-miR-6770-5p
- hsa-miR-6784-5p
- hsa-miR-6794-5p
- hsa-miR-6825-5p
- hsa-miR-6840-5p
- hsa-miR-6870-5p
- hsa-miR-6876-5p
- hsa-miR-6888-3p
- hsa-miR-6891-5p
- hsa-miR-7106-5p
- hsa-miR-7111-5p
- hsa-miR-765
- hsa-miR-92a-3p
